Organism: Mus musculus
Source: miEAA, GO Annotations indirect mature

microRNAs (31):
- mmu-miR-1187
- mmu-miR-15a-5p
- mmu-miR-16-5p
- mmu-miR-181a-5p
- mmu-miR-185-5p
- mmu-miR-1904
- mmu-miR-195a-5p
- mmu-miR-204-5p
- mmu-miR-210-3p
- mmu-miR-24-3p
- mmu-miR-3098-3p
- mmu-miR-3105-3p
- mmu-miR-340-5p
- mmu-miR-3473a
- mmu-miR-34a-5p
- mmu-miR-429-3p
- mmu-miR-449a-5p
- mmu-miR-466a-5p
- mmu-miR-466d-5p
- mmu-miR-466e-5p
- mmu-miR-466i-5p
- mmu-miR-466k
- mmu-miR-466l-5p
- mmu-miR-466p-5p
- mmu-miR-497a-5p
- mmu-miR-503-5p
- mmu-miR-541-5p
- mmu-miR-741-3p
- mmu-miR-758-3p
- mmu-miR-882
- mmu-miR-9-5p

microRNA set: melanin metabolic process (GO:0006582)
